# PMC5989213-41467 2018 4462 MOESM9 ESM.xlsx-4-Supplementary Data 4 Genes Differentially Expressed In SETBP1-G870S Vs Empty 293 FLP-In Lines Whose Promoter Is Occupied By SETBP1-G870S SETBP1

Organism: Homo sapiens
Source: Enrichr library Rummagene transcription factors
Set type: gene sets mined from supplementary tables of open-access papers
Resource: https://rummagene.com/

Genes (105):
- EPC1 (enhancer of polycomb 1)
- FRZB (frizzled related protein)
- STK17B (serine/threonine kinase 17b)
- TANC1 (tetratricopeptide repeat, ankyrin repeat and coiled-coil containing 1)
- ST8SIA4 (ST8 alpha-N-acetyl-neuraminide alpha-2,8-sialyltransferase 4)
- TRDN (triadin)
- NIBAN1 (niban apoptosis regulator 1)
- ARL5B (ARF like GTPase 5B)
- NFE2L2 (NFE2 like bZIP transcription factor 2)
- PDGFC (platelet derived growth factor C)
- ZMYND11 (zinc finger MYND-type containing 11)
- PTPN13 (protein tyrosine phosphatase non-receptor type 13)
- MECOM (MDS1 and EVI1 complex locus)
- CCNH (cyclin H)
- CDKN1B (cyclin dependent kinase inhibitor 1B)
- RADX (RPA1 related single stranded DNA binding protein, X-linked)
- ATP6V1G3 (ATPase H+ transporting V1 subunit G3)
- FGF5 (fibroblast growth factor 5)
- HDAC9 (histone deacetylase 9)
- ARID5B (AT-rich interaction domain 5B)
- SEMA3A (semaphorin 3A)
- SEMA3D (semaphorin 3D)
- MGAT2 (alpha-1,6-mannosyl-glycoprotein 2-beta-N-acetylglucosaminyltransferase)
- REEP3 (receptor accessory protein 3)
- HGF (hepatocyte growth factor)
- LRRIQ1 (leucine rich repeats and IQ motif containing 1)
- COMMD3 (COMM domain containing 3)
- EDIL3 (EGF like and discoidin domains 3)
- CCDC50 (coiled-coil domain containing 50)
- PRKACB (protein kinase cAMP-activated catalytic subunit beta)
- WDR7 (WD repeat domain 7)
- CDKN2C (cyclin dependent kinase inhibitor 2C)
- SYDE2 (synapse defective Rho GTPase homolog 2)
- LRRCC1 (leucine rich repeat and coiled-coil centrosomal protein 1)
- MEF2C (myocyte enhancer factor 2C)
- ZFPM2 (zinc finger protein, FOG family member 2)
- PITRM1 (pitrilysin metallopeptidase 1)
- ERBB4 (erb-b2 receptor tyrosine kinase 4)
- RPIA (ribose 5-phosphate isomerase A)
- PCDH7 (protocadherin 7)
- TPD52L1 (TPD52 like 1)
- COMMD3-BMI1 (COMMD3-BMI1 readthrough)
- PCDH9 (protocadherin 9)
- TFPI (tissue factor pathway inhibitor)
- JMJD1C (jumonji domain containing 1C)
- HMGCLL1 (3-hydroxy-3-methylglutaryl-CoA lyase like 1)
- BAZ2B (bromodomain adjacent to zinc finger domain 2B)
- PRR15 (proline rich 15)
- PTEN (phosphatase and tensin homolog)
- RBM20 (RNA binding motif protein 20)
- TRDMT1 (tRNA aspartic acid methyltransferase 1)
- SNF8 (SNF8 subunit of ESCRT-II)
- SLC38A11 (solute carrier family 38 member 11)
- LIPK (lipase family member K)
- PITX2 (paired like homeodomain 2)
- NEBL (nebulette)
- METAP1D (methionyl aminopeptidase type 1D, mitochondrial)
- CHD2 (chromodomain helicase DNA binding protein 2)
- BMPR1B (bone morphogenetic protein receptor type 1B)
- MLLT10 (MLLT10 histone lysine methyltransferase DOT1L cofactor)
- VMP1 (vacuole membrane protein 1)
- DST (dystonin)
- ZFHX4 (zinc finger homeobox 4)
- GDI2 (GDP dissociation inhibitor 2)
- BMP5 (bone morphogenetic protein 5)
- FBXO8 (F-box protein 8)
- EPHA7 (EPH receptor A7)
- DENND1B (DENN domain containing 1B)
- RBMS3 (RNA binding motif single stranded interacting protein 3)
- KLHL14 (kelch like family member 14)
- SPAG6 (sperm associated antigen 6)
- PTER (phosphotriesterase related)
- KLHL1 (kelch like family member 1)
- ALX1 (ALX homeobox 1)
- CDKN2B (cyclin dependent kinase inhibitor 2B)
- WDR75 (WD repeat domain 75)
- COL5A2 (collagen type V alpha 2 chain)
- MINDY3 (MINDY lysine 48 deubiquitinase 3)
- ATP9B (ATPase phospholipid transporting 9B)
- CEP44 (centrosomal protein 44)
- LIN28B (lin-28 RNA binding posttranscriptional regulator B)
- COBLL1 (cordon-bleu WH2 repeat protein like 1)
- BPTF (bromodomain PHD finger transcription factor)
- BMPR2 (bone morphogenetic protein receptor type 2)
- ZSWIM2 (zinc finger SWIM-type containing 2)
- DNAJC12 (DnaJ heat shock protein family (Hsp40) member C12)
- INO80D (INO80 complex subunit D)
- CACNB2 (calcium voltage-gated channel auxiliary subunit beta 2)
- BMI1 (BMI1 proto-oncogene, polycomb ring finger)
- MBNL1 (muscleblind like splicing regulator 1)
- ANK3 (ankyrin 3)
- PTPRC (protein tyrosine phosphatase receptor type C)
- DNAJC1 (DnaJ heat shock protein family (Hsp40) member C1)
- RHOBTB3 (Rho related BTB domain containing 3)
- NR2F1 (nuclear receptor subfamily 2 group F member 1)
- RNF217 (ring finger protein 217)
- CSRNP3 (cysteine and serine rich nuclear protein 3)
- CDKN2A (cyclin dependent kinase inhibitor 2A)
- ARRDC3 (arrestin domain containing 3)
- ZFYVE16 (zinc finger FYVE-type containing 16)
- ACTA2 (actin alpha 2, smooth muscle)
- PPP3CC (protein phosphatase 3 catalytic subunit gamma)
- FBXL17 (F-box and leucine rich repeat protein 17)
- LAMA2 (laminin subunit alpha 2)
- PDE4D (phosphodiesterase 4D)

Study: PMC5989213
